# G-protein coupled peptide receptor activity (GO:0008528)

Organism: Caenorhabditis elegans
Source: WormEnrichr library Coexpression Predicted GO Molecular Function 2018
Set type: genes predicted for the term from their co-expression with genes already linked to it

Genes (200):
mec-4, aex-3, npr-3, mod-5, clip-1, mgl-2, egl-21, twk-7, glc-3, seb-3, unc-9, acr-2, cka-2, egl-2, amt-3, gpa-2, tpa-1, glr-5, sad-1, snt-7, trp-2, kvs-1, egl-23, mec-2, unc-36,
unc-18, tbc-16, tyra-2, kcc-2, trp-1, unc-47, mef-2, C01C4.3, lgc-30, nac-3, npr-16, F10E7.9, M03C11.1, unc-13, syd-1, klu-2, arrd-17, mec-1, dop-6, pde-4, twk-17, exp-2, glc-4, dat-1, lgc-55,
hif-1, ida-1, kcnl-1, daf-37, rab-37, trk-1, amt-2, dyn-1, inx-1, npr-4, gar-1, klu-1, cpna-4, che-7, eat-4, kcnl-3, shw-1, snt-5, dop-2, tyra-3, irk-1, jnk-1, shl-1, kcnl-4, cal-4,
capa-1, C09G1.4, lgc-41, unc-80, ckr-2, shk-1, ser-2, F21D12.3, npr-26, daf-38, F43C9.2, tag-180, snt-3, cdkl-1, npr-1, flp-21, sro-1, lgc-37, ccb-1, unc-14, saeg-1, dop-3, glr-3, acr-5, K11H12.9,
unc-7, pag-3, unc-10, plc-1, unc-2, camt-1, sbt-1, pde-1, rab-3, tom-1, tbc-8, marc-5, aat-5, lron-14, K03A1.4, unc-104, egl-36, lgc-56, F32D8.15, dop-1, tax-6, aex-6, slo-2, kvs-3, unc-49,
dop-5, unc-103, des-2, dgk-1, flp-9, kvs-2, twk-23, ser-7, sulp-1, snt-4, cest-19, cal-8, twk-29, gpa-14, ckk-1, gbb-1, avr-14, gnrr-4, lgc-50, lgc-39, gbb-2, ser-3, mgl-3, npr-28, twk-43,
pdfr-1, ubc-21, gpa-7, ser-4, flp-7, egl-47, cpna-5, lgc-38, cho-1, H10E21.5, npr-18, snt-1, npr-27, mod-1, sta-1, unc-25, scd-2, gpa-3, gar-2, kcnl-2, ncx-4, flp-1, lgc-58, abts-3, cmk-1,
nhr-6, pitp-1, cal-2, acr-19, flp-18, odr-10, mps-1, ubc-17, egl-3, unc-43, ptl-1, cat-1, unc-58, unc-77, lgc-57, lgc-31, sod-4, flp-22, gpcp-1, cha-1, pcdr-1, lgc-46, acr-23, rgs-2, flp-11
